Set: Diabetic Ketoacidosis
Species: Homo sapiens
Database: Enrichr library DisGeNET
Set type: genes associated with a disease
Resource: https://www.disgenet.org

Genes (20):
- RNLS (renalase, FAD dependent amine oxidase)
- CDKN2A (cyclin dependent kinase inhibitor 2A)
- PTPRN (protein tyrosine phosphatase receptor type N)
- MMP8 (matrix metallopeptidase 8)
- AQP2 (aquaporin 2)
- WFS1 (wolframin ER transmembrane glycoprotein)
- TIMP4 (TIMP metallopeptidase inhibitor 4)
- HLA-DRB1 (major histocompatibility complex, class II, DR beta 1)
- INS (insulin)
- TNNI3 (troponin I3, cardiac type)
- AGER (advanced glycosylation end-product specific receptor)
- MMP9 (matrix metallopeptidase 9)
- HNF4A (hepatocyte nuclear factor 4 alpha)
- KCNJ11 (potassium inwardly rectifying channel subfamily J member 11)
- CTLA4 (cytotoxic T-lymphocyte associated protein 4)
- RBM45 (RNA binding motif protein 45)
- INSR (insulin receptor)
- ADM (adrenomedullin)
- GCG (glucagon)
- MMP2 (matrix metallopeptidase 2)
